detection of mechanical stimulus involved in equilibrioception
Danio rerio, ZFIN single-gene phenotypes, by affected structure or process

The series of events involved in equilibrioception in which a mechanical stimulus is received and converted into a molecular signal. During equilibrioception, mechanical stimuli may be in the form of input from pressure receptors or from the labyrinth system of the inner ears.

Identifier: GO:0050973
Synonyms: equilibrioception, detection of mechanical stimulus; equilibrioception, sensory detection of mechanical stimulus; equilibrioception, sensory transduction of mechanical stimulus; sensory detection of mechanical stimulus during equilibrioception; sensory transduction of mechanical stimulus during equilibrioception
Parent terms: is a detection of mechanical stimulus involved in sensory perception; part of equilibrioception
Aspect: biological process

Genes whose perturbation gives this phenotype (1):
- shox2 (shox homeobox 2): (decreased process quality) shox2<nj3/nj3> ZDB-PUB-230104-4
